Organism: Drosophila melanogaster
Source: Alliance of Genome Resources disease annotations
Evidence codes: IEA electronic annotation

Associated genes (12):
- Alp2 (Alkaline phosphatase 2): implicated via orthology, IEA based on PHO8 (Sce); IEA based on ALPL (Hsa)
- Alp1 (Alkaline phosphatase 1): implicated via orthology, IEA based on PHO8 (Sce); IEA based on ALPL (Hsa)
- Alp4 (Alkaline phosphatase 4): implicated via orthology, IEA based on PHO8 (Sce)
- Alp5 (Alkaline phosphatase 5): implicated via orthology, IEA based on ALPL (Hsa); IEA based on PHO8 (Sce)
- Alp12 (Alkaline phosphatase 12): implicated via orthology, IEA based on ALPL (Hsa); IEA based on PHO8 (Sce)
- Alp10 (Alkaline phosphatase 10): implicated via orthology, IEA based on PHO8 (Sce); IEA based on ALPL (Hsa)
- Alp9 (Alkaline phosphatase 9): implicated via orthology, IEA based on PHO8 (Sce); IEA based on ALPL (Hsa)
- Alp11 (Alkaline phosphatase 11): implicated via orthology, IEA based on ALPL (Hsa); IEA based on PHO8 (Sce)
- phu (phurba tashi): implicated via orthology, IEA based on ALPL (Hsa); IEA based on PHO8 (Sce)
- Alp8 (Alkaline phosphatase 8): implicated via orthology, IEA based on ALPL (Hsa); IEA based on PHO8 (Sce)
- Alp6 (Alkaline phosphatase 6): implicated via orthology, IEA based on ALPL (Hsa); IEA based on PHO8 (Sce)
- Alp7 (Alkaline phosphatase 7): implicated via orthology, IEA based on PHO8 (Sce); IEA based on ALPL (Hsa)

Disease: hypophosphatasia
A syndrome characterized by disruption of mineralization of bones and teeth that has material basis in mutation in the ALPL gene on chromosome 1p36.12.
Identifier: DOID:14213
Synonyms: deficiency of alkaline phosphatase; hypophosphatasias
Parent terms: is a autosomal genetic disease; is a syndrome; is a metal metabolism disorder
Child terms with annotated genes: adult hypophosphatasia (12); infantile hypophosphatasia (12); childhood hypophosphatasia (12)
